Organism: Homo sapiens
Source: miEAA, GO Annotations indirect mature

microRNAs (155):
hsa-miR-101-5p, hsa-miR-103a-3p, hsa-miR-106a-5p, hsa-miR-106b-5p, hsa-miR-124-3p, hsa-miR-1252-5p, hsa-miR-1253, hsa-miR-125b-5p, hsa-miR-126-5p, hsa-miR-1268a, hsa-miR-1268b, hsa-miR-127-5p, hsa-miR-1277-5p, hsa-miR-128-3p, hsa-miR-1301-5p, hsa-miR-130a-3p, hsa-miR-130b-3p, hsa-miR-132-3p, hsa-miR-140-5p, hsa-miR-155-5p, hsa-miR-15a-3p, hsa-miR-15a-5p, hsa-miR-15b-5p, hsa-miR-16-5p, hsa-miR-17-5p,
hsa-miR-183-5p, hsa-miR-1909-3p, hsa-miR-1915-3p, hsa-miR-192-5p, hsa-miR-195-5p, hsa-miR-196a-5p, hsa-miR-19a-3p, hsa-miR-19b-3p, hsa-miR-202-5p, hsa-miR-20a-5p, hsa-miR-20b-5p, hsa-miR-212-3p, hsa-miR-214-3p, hsa-miR-215-5p, hsa-miR-221-3p, hsa-miR-25-3p, hsa-miR-26b-5p, hsa-miR-27b-5p, hsa-miR-299-3p, hsa-miR-301a-3p, hsa-miR-301b-3p, hsa-miR-30a-5p, hsa-miR-3155a, hsa-miR-3155b, hsa-miR-3160-5p,
hsa-miR-3187-3p, hsa-miR-3198, hsa-miR-32-5p, hsa-miR-331-5p, hsa-miR-335-5p, hsa-miR-337-3p, hsa-miR-3609, hsa-miR-3619-5p, hsa-miR-363-3p, hsa-miR-3649, hsa-miR-3663-5p, hsa-miR-3666, hsa-miR-367-3p, hsa-miR-3685, hsa-miR-3714, hsa-miR-374a-5p, hsa-miR-378a-5p, hsa-miR-384, hsa-miR-3923, hsa-miR-3927-5p, hsa-miR-3928-5p, hsa-miR-424-5p, hsa-miR-4265, hsa-miR-4295, hsa-miR-4296,
hsa-miR-4309, hsa-miR-4322, hsa-miR-4435, hsa-miR-4503, hsa-miR-4519, hsa-miR-454-3p, hsa-miR-4643, hsa-miR-4648, hsa-miR-4653-3p, hsa-miR-466, hsa-miR-4662a-3p, hsa-miR-4666a-3p, hsa-miR-4685-5p, hsa-miR-4701-5p, hsa-miR-4753-5p, hsa-miR-4755-3p, hsa-miR-4781-3p, hsa-miR-4789-3p, hsa-miR-4795-3p, hsa-miR-4796-3p, hsa-miR-484, hsa-miR-488-3p, hsa-miR-489-3p, hsa-miR-496, hsa-miR-497-5p,
hsa-miR-500a-5p, hsa-miR-500b-3p, hsa-miR-501-5p, hsa-miR-513b-3p, hsa-miR-513c-5p, hsa-miR-514b-5p, hsa-miR-518a-5p, hsa-miR-519a-3p, hsa-miR-519b-3p, hsa-miR-519c-3p, hsa-miR-519d-3p, hsa-miR-526b-3p, hsa-miR-526b-5p, hsa-miR-527, hsa-miR-548ah-5p, hsa-miR-548aw, hsa-miR-548e-5p, hsa-miR-548m, hsa-miR-548p, hsa-miR-548s, hsa-miR-554, hsa-miR-5681a, hsa-miR-577, hsa-miR-578, hsa-miR-588,
hsa-miR-605-3p, hsa-miR-6131, hsa-miR-6502-5p, hsa-miR-6507-5p, hsa-miR-6509-5p, hsa-miR-6510-5p, hsa-miR-6722-3p, hsa-miR-6730-5p, hsa-miR-6764-5p, hsa-miR-6768-3p, hsa-miR-6770-5p, hsa-miR-6792-5p, hsa-miR-6806-3p, hsa-miR-6815-3p, hsa-miR-6830-3p, hsa-miR-6837-5p, hsa-miR-6838-5p, hsa-miR-6843-3p, hsa-miR-6848-3p, hsa-miR-6853-5p, hsa-miR-711, hsa-miR-744-5p, hsa-miR-761, hsa-miR-7849-3p, hsa-miR-8066,
hsa-miR-92a-3p, hsa-miR-92b-3p, hsa-miR-93-5p, hsa-miR-95-5p, hsa-miR-96-5p

microRNA set: extrinsic component of endosome membrane (GO:0031313)
